Organism: Homo sapiens
Source: Enrichr library Rummagene signatures
Set type: gene sets mined from supplementary tables of open-access papers
Resource: https://rummagene.com/

Labelled down (83):
ABO, ADAMTS10, ADGRF1, ALDOA, ARHGAP33, ATP2A2, ATXN2L, BBOF1, CDKN2C, CEACAM1, CEACAM5, CEACAM6, CEACAM7, COL4A5, COL7A1, CRABP2, DHCR24, DST, EFHD1, ELAVL3, ERBB2, FADS2, FAM3A, FASN, GGT7,
GIPC1, GNA11, GRB7, HOXC10, HSPG2, IGFBP5, IRX2, ITGA8, KREMEN1, LMNA, MAPRE3, MAST2, MEX3A, MLPH, MMP11, MYL9, NACC1, NAV2, PDGFRB, PLEKHG5, PLXNB2, PRR13, PRRC2A, PSG1, PSG3,
PSG4, PSG6, PSG7, PSG8, PSG9, PTAFR, PWWP2B, RASL10B, SAMD4B, SAP30L, SCNN1A, SCUBE3, SEMA3F, SEZ6L2, SF3A2, SLC25A29, SLC39A8, SLC6A2, SNRNP70, SPATA24, SPRED3, TFAP2B, TMC5, TMCC1, TMEM63A,
TNRC18, TRIM8, TSSK6, TTYH3, UNC5B, ZFPM1, ZNF205, ZNF316

Set: PMC10352603-CTM2-13-e1335-s004.xlsx-GENE DOWN-GSE157284
Study: PMC10352603, GSE157284
